PMC3708595-NIHMS474972-supplement-1.pdf-6-FOXO3 FOXO3
Homo sapiens, Enrichr library Rummagene transcription factors

Study: PMC3708595
Set type: gene sets mined from supplementary tables of open-access papers
Resource: https://rummagene.com/

Genes (71):
IL17RD, HELT, GABRA1, HOXB3, GPR20, KDM6B, ITGB8, IRAK1, FRAS1, IL17A, HSD3B1, INSRR, GSTM4, GPATCH8, KDM6A, GRM4, IGSF9B, KCNJ10, GEMIN5, GBP5, ICAM4, GNAI2, HTR6, HAUS7, GUCY1A2,
IQGAP2, HSD3B2, INTS4, KCNH6, ITGA8, H1-4, FREM2, GTF3C1, HARS1, GLB1L, GABRA3, HERC1, ADGRG2, HRAS, ELP1, GABRB1, HEPH, INTS2, INO80D, ITM2B, ADGRF3, CMTR2, GPR119, GCK, GCN1,
GNB4, HRC, FSD1, GPATCH4, JMJD1C, ITIH3, MROH2B, IRF7, H2AC4, HOGA1, IL17F, HSPG2, GRIN2B, ITPRIPL2, FOXP2, FSIP2, HSD17B13, GRIA2, H2AC8, IDH1, IGFBP2
